Organism: Homo sapiens
Source: DSigDB
Evidence: text mining of abstracts

Genes named with it (3):
- CYGB (cytoglobin): PMID 21174486, 23555934, 24523296, 20642550, 20590587, 21999760
- CYP2C8 (cytochrome P450 family 2 subfamily C member 8): PMID 21603375, 20590588, 21174486, 21735164, 23226064, 23555934
- HLP (hyperkeratosis lenticularis perstans): PMID 20076952, 20590588, 21735164, 24523296, 21140139, 23743505

Compound: Oxymorphone HCl
